Organism: Homo sapiens
Source: Human Protein Atlas (part 1 of 2)

Genes (920):
- A2M: (lineage enhanced, 1.5 nTPM)
- ABCB1: (group enriched, 27.2 nTPM)
- ABCD2: (lineage enriched, 4.2 nTPM)
- ABLIM1: (group enriched, 139.3 nTPM)
- ACER1: (lineage enriched, 1.2 nTPM)
- ACKR3: (group enriched, 3.8 nTPM)
- ACSL6: (lineage enriched, 1.6 nTPM)
- ACTG2 (actin gamma 2, smooth muscle): (lineage enriched, 8.6 nTPM)
- ADAM12: (lineage enriched, 4.5 nTPM)
- ADAM23: (lineage enriched, 2.1 nTPM)
- ADAMTS1 (ADAM metallopeptidase with thrombospondin type 1 motif 1): (group enriched, 4.5 nTPM)
- ADGRG1: (lineage enriched, 160.5 nTPM)
- ADIRF: (lineage enriched, 2.6 nTPM)
- ADTRP: (lineage enriched, 14.8 nTPM)
- AFAP1: (group enriched, 1.0 nTPM)
- AFAP1L2: (group enriched, 1.8 nTPM)
- AGMAT: (group enriched, 8.4 nTPM)
- AK5: (group enriched, 16.4 nTPM)
- AKR1C3: (group enriched, 102.8 nTPM)
- AMIGO1: (lineage enhanced, 2.3 nTPM)
- ANKRD55: (group enriched, 19.9 nTPM)
- ANO9: (group enriched, 8.3 nTPM)
- ANXA2R: (group enriched, 96.6 nTPM)
- APBA2: (lineage enriched, 5.0 nTPM)
- APBB1: (lineage enriched, 85.7 nTPM)
- APMAP: (group enriched, 368.6 nTPM)
- APOBEC3H (apolipoprotein B mRNA editing enzyme catalytic subunit 3H): (group enriched, 23.2 nTPM)
- AQP3: (lineage enriched, 205.9 nTPM)
- ARHGEF4: (group enriched, 1.4 nTPM)
- ASB13: (group enriched, 4.1 nTPM)
- ASNS: (group enriched, 14.2 nTPM)
- ATP8B2: (group enriched, 4.9 nTPM)
- AURKB: (group enriched, 7.9 nTPM)
- B3GALT2: (lineage enriched, 8.4 nTPM)
- B3GAT1: (lineage enriched, 1.1 nTPM)
- BAG3: (lineage enriched, 4.1 nTPM)
- BATF: (lineage enriched, 130.7 nTPM)
- BCL11B: (lineage enriched, 4.6 nTPM)
- BCL2: (group enriched, 8.6 nTPM)
- BEX2: (group enriched, 68.8 nTPM)
- BEX3: (lineage enriched, 151.3 nTPM)
- BEX5: (group enriched, 16.5 nTPM)
- BFSP1: (lineage enhanced, 2.5 nTPM)
- BFSP2: (lineage enriched, 13.4 nTPM)
- BIN1: (group enriched, 250.4 nTPM)
- BIRC3: (group enriched, 83.8 nTPM)
- BIRC5 (baculoviral IAP repeat containing 5): (lineage enriched, 14.1 nTPM)
- BMERB1: (group enriched, 8.8 nTPM)
- BMP4: (group enriched, 1.3 nTPM)
- BNC2: (lineage enriched, 2.5 nTPM)
- BOK: (lineage enhanced, 2.3 nTPM)
- BOLL: (lineage enriched, 1.5 nTPM)
- C12orf75: (group enriched, 170.1 nTPM)
- C1orf21: (group enriched, 3.9 nTPM)
- C20orf204: (lineage enriched, 5.9 nTPM)
- C3orf18 (chromosome 3 open reading frame 18): (group enriched, 6.3 nTPM)
- C6orf52 (chromosome 6 open reading frame 52): (group enriched, 4.2 nTPM)
- CA6: (lineage enriched, 16.6 nTPM)
- CACNA2D4: (group enriched, 4.2 nTPM)
- CACNB3: (lineage enriched, 1.8 nTPM)
- CADM1: (group enriched, 8.0 nTPM)
- CAMK2N1: (lineage enhanced, 1.6 nTPM)
- CAMK4: (lineage enriched, 33.2 nTPM)
- CAPN5: (lineage enriched, 1.3 nTPM)
- CBR3: (group enriched, 33.8 nTPM)
- CCDC141: (group enriched, 14.4 nTPM)
- CCDC146: (group enriched, 4.4 nTPM)
- CCDC167: (group enriched, 424.9 nTPM)
- CCDC57 (coiled-coil domain containing 57): (lineage enriched, 7.1 nTPM)
- CCL20: (lineage enriched, 2.7 nTPM)
- CCL3: (group enriched, 23.7 nTPM)
- CCL4: (group enriched, 416.0 nTPM)
- CCL5: (group enriched, 7136.0 nTPM)
- CCNB2: (lineage enriched, 22.7 nTPM)
- CCR10: (group enriched, 72.6 nTPM)
- CCR4: (lineage enriched, 60.8 nTPM)
- CCR6: (group enriched, 70.3 nTPM)
- CCR7: (lineage enriched, 4611.8 nTPM)
- CCR8: (lineage enriched, 25.8 nTPM)
- CCR9: (group enriched, 8.2 nTPM)
- CD160: (group enriched, 108.0 nTPM)
- CD2: (group enriched, 713.9 nTPM)
- CD226: (group enriched, 36.7 nTPM)
- CD247: (group enriched, 336.7 nTPM)
- CD248: (lineage enriched, 21.9 nTPM)
- CD27: (group enriched, 642.1 nTPM)
- CD28: (lineage enriched, 102.2 nTPM)
- CD3D (CD3 delta subunit of T-cell receptor complex): (lineage enriched, 1629.7 nTPM)
- CD3E: (group enriched, 502.8 nTPM)
- CD3G: (lineage enriched, 241.8 nTPM)
- CD4 (CD4 molecule): (group enriched, 154.9 nTPM)
- CD40LG: (lineage enriched, 80.5 nTPM)
- CD5: (lineage enriched, 138.6 nTPM)
- CD6: (lineage enriched, 51.5 nTPM)
- CD69: (group enriched, 30.8 nTPM)
- CD7: (group enriched, 71.8 nTPM)
- CD70: (group enriched, 44.3 nTPM)
- CD82 (CD82 molecule): (group enriched, 172.7 nTPM)
- CD8A: (lineage enriched, 509.4 nTPM)
- CD8B: (lineage enriched, 1058.1 nTPM)
- CD8B2: (lineage enriched, 30.8 nTPM)
- CD96: (group enriched, 117.3 nTPM)
- CDC20: (group enriched, 11.6 nTPM)
- CDC25B: (group enriched, 28.3 nTPM)
- CDC6: (group enriched, 2.4 nTPM)
- CDCA5: (group enriched, 2.0 nTPM)
- CDK20: (group enriched, 2.3 nTPM)
- CDKN2A: (group enriched, 37.5 nTPM)
- CDKN3: (group enriched, 19.3 nTPM)
- CDO1 (cysteine dioxygenase type 1): (lineage enriched, 1.5 nTPM)
- CDR2: (group enriched, 6.7 nTPM)
- CELA1: (group enriched, 12.3 nTPM)
- CENPM: (group enriched, 51.0 nTPM)
- CEP128: (group enriched, 7.9 nTPM)
- CEP55: (lineage enriched, 1.3 nTPM)
- CEP70: (group enriched, 4.0 nTPM)
- CEP72: (group enriched, 1.7 nTPM)
- CEP78 (centrosomal protein 78): (group enriched, 18.4 nTPM)
- CFAP95: (lineage enriched, 1.7 nTPM)
- CFAP97D2: (lineage enriched, 4.0 nTPM)
- CFH (complement factor H): (lineage enriched, 17.6 nTPM)
- CHD7: (group enriched, 5.5 nTPM)
- CHDH: (group enriched, 1.3 nTPM)
- CHMP7: (group enriched, 76.5 nTPM)
- CHN1: (lineage enriched, 8.5 nTPM)
- CHODL: (lineage enriched, 1.5 nTPM)
- CHST7: (group enriched, 18.6 nTPM)
- CIART (circadian associated repressor of transcription): (lineage enriched, 1.4 nTPM)
- CLDN5: (group enriched, 4.8 nTPM)
- CLEC2D: (group enriched, 223.9 nTPM)
- CLIC5: (lineage enriched, 5.1 nTPM)
- CMKLR1: (group enriched, 7.1 nTPM)
- CNN3: (group enriched, 11.6 nTPM)
- COL6A2: (lineage enriched, 4.5 nTPM)
- COLQ: (lineage enriched, 61.0 nTPM)
- CORO2A (coronin 2A): (group enriched, 11.9 nTPM)
- CPA5: (lineage enriched, 56.6 nTPM)
- CPNE7: (lineage enriched, 4.9 nTPM)
- CRB3: (group enriched, 9.2 nTPM)
- CRIP2: (group enriched, 116.0 nTPM)
- CRTAM: (group enriched, 33.3 nTPM)
- CRYGN: (lineage enriched, 1.1 nTPM)
- CSGALNACT1: (group enriched, 58.0 nTPM)
- CST7: (group enriched, 1290.1 nTPM)
- CTLA4: (lineage enriched, 42.6 nTPM)
- CTSW (cathepsin W): (group enriched, 1379.5 nTPM)
- CXCR3: (group enriched, 124.7 nTPM)
- CXCR6: (lineage enriched, 446.5 nTPM)
- CYP27B1: (lineage enriched, 1.2 nTPM)
- CYP2E1: (group enriched, 2.5 nTPM)
- CYP4F22: (group enriched, 4.3 nTPM)
- D2HGDH: (group enriched, 1.0 nTPM)
- DAB1: (lineage enhanced, 2.1 nTPM)
- DBN1: (group enriched, 13.3 nTPM)
- DBNDD2: (group enriched, 9.2 nTPM)
- DCP1B: (lineage enriched, 27.4 nTPM)
- DENND2D: (group enriched, 266.2 nTPM)
- DGKA: (lineage enriched, 87.0 nTPM)
- DHDH: (group enriched, 2.3 nTPM)
- DHRS3: (group enriched, 87.0 nTPM)
- DKK3: (lineage enriched, 7.1 nTPM)
- DLGAP5: (lineage enriched, 5.4 nTPM)
- DLL3: (group enriched, 1.4 nTPM)
- DMKN: (group enriched, 6.4 nTPM)
- DMTN: (group enriched, 3.7 nTPM)
- DOCK9 (dedicator of cytokinesis 9): (group enriched, 5.3 nTPM)
- DPP4: (lineage enriched, 52.4 nTPM)
- DPY19L2: (lineage enriched, 1.0 nTPM)
- DRC11: (lineage enhanced, 1.4 nTPM)
- DRC2: (lineage enriched, 9.1 nTPM)
- DSC1: (lineage enriched, 2.7 nTPM)
- DTHD1: (lineage enriched, 3.4 nTPM)
- DTL: (lineage enriched, 2.0 nTPM)
- DTNA: (group enriched, 4.4 nTPM)
- DTX3: (group enriched, 2.5 nTPM)
- DUSP16: (lineage enriched, 3.9 nTPM)
- DUSP2: (group enriched, 199.8 nTPM)
- DUSP4: (lineage enriched, 6.8 nTPM)
- DYNLT2B: (group enriched, 25.2 nTPM)
- ECRG4: (lineage enriched, 8.5 nTPM)
- EDA: (group enriched, 1.3 nTPM)
- EDAR: (lineage enriched, 7.5 nTPM)
- EEPD1: (group enriched, 23.1 nTPM)
- EFNA1: (lineage enriched, 11.5 nTPM)
- EIF4E3: (group enriched, 5.7 nTPM)
- ELAPOR2: (group enriched, 2.7 nTPM)
- ELOVL4: (lineage enriched, 23.8 nTPM)
- ELOVL6: (group enriched, 2.6 nTPM)
- ENO2: (group enriched, 13.1 nTPM)
- ENPP5: (lineage enriched, 14.9 nTPM)
- ENSG00000249209: (lineage enriched, 12.8 nTPM)
- ENSG00000258989: (group enriched, 1.4 nTPM)
- ENSG00000273047: (group enriched, 4.3 nTPM)
- ENSG00000273217: (lineage enriched, 8.2 nTPM)
- ENSG00000281179: (group enriched, 61.1 nTPM)
- ENSG00000289723: (lineage enriched, 20.8 nTPM)
- ENSG00000290184: (lineage enriched, 2.0 nTPM)
- EOMES (eomesodermin): (group enriched, 26.2 nTPM)
- EP400 (E1A binding protein p400): (group enriched, 1.8 nTPM)
- EPHA1: (lineage enriched, 3.8 nTPM)
- EPHX2: (lineage enriched, 107.0 nTPM)
- EPHX4 (epoxide hydrolase 4): (lineage enriched, 12.1 nTPM)
- ERBB2: (group enriched, 5.0 nTPM)
- ERN1: (group enriched, 9.0 nTPM)
- ESAM: (group enriched, 2.2 nTPM)
- ETV7: (group enriched, 16.4 nTPM)
- EVA1C: (group enriched, 3.8 nTPM)
- F2R: (group enriched, 25.5 nTPM)
- F5: (group enriched, 6.2 nTPM)
- FAAH2: (lineage enriched, 16.7 nTPM)
- FAIM2 (Fas apoptotic inhibitory molecule 2): (lineage enriched, 3.0 nTPM)
- FAM107B: (group enriched, 106.6 nTPM)
- FAM149A: (lineage enriched, 1.2 nTPM)
- FAM153A: (group enriched, 2.5 nTPM)
- FAM167B: (lineage enriched, 1.7 nTPM)
- FAM169A: (lineage enriched, 1.1 nTPM)
- FAM171A1: (lineage enriched, 4.7 nTPM)
- FAM174B: (group enriched, 8.9 nTPM)
- FAM241B: (lineage enriched, 17.2 nTPM)
- FANK1: (lineage enriched, 61.4 nTPM)
- FAS (Fas cell surface death receptor): (group enriched, 90.6 nTPM)
- FASLG: (group enriched, 58.2 nTPM)
- FBLN7: (lineage enriched, 36.6 nTPM)
- FBXO15: (lineage enriched, 1.6 nTPM)
- FBXO32: (group enriched, 5.4 nTPM)
- FCRL3 (Fc receptor like 3): (group enriched, 19.1 nTPM)
- FCRL6: (group enriched, 143.2 nTPM)
- FEZ1: (lineage enriched, 23.4 nTPM)
- FGFBP2: (lineage enriched, 552.5 nTPM)
- FHIT: (lineage enriched, 87.9 nTPM)
- FHL1: (group enriched, 18.3 nTPM)
- FHL2: (group enriched, 2.6 nTPM)
- FLT3LG: (lineage enriched, 171.5 nTPM)
- FLT4: (lineage enriched, 3.8 nTPM)
- FOXB1 (forkhead box B1): (lineage enriched, 1.1 nTPM)
- FOXP3: (lineage enriched, 52.0 nTPM)
- FSD1: (group enriched, 3.6 nTPM)
- FUT8: (group enriched, 10.0 nTPM)
- FXYD1: (group enriched, 6.9 nTPM)
- FXYD2: (group enriched, 14.8 nTPM)
- FXYD7: (group enriched, 23.8 nTPM)
- FYN: (group enriched, 174.7 nTPM)
- FZD3: (group enriched, 2.3 nTPM)
- GABARAPL1: (group enriched, 26.8 nTPM)
- GABRG2: (group enriched, 1.5 nTPM)
- GADD45A: (group enriched, 18.6 nTPM)
- GAGE12B: (group enriched, 3.0 nTPM)
- GAL3ST4: (group enriched, 15.0 nTPM)
- GALM: (group enriched, 68.5 nTPM)
- GATA3: (group enriched, 51.4 nTPM)
- GCNT4 (glucosaminyl (N-acetyl) transferase 4): (group enriched, 18.2 nTPM)
- GDPD5: (group enriched, 2.0 nTPM)
- GFI1: (group enriched, 3.5 nTPM)
- GFPT2: (lineage enriched, 3.5 nTPM)
- GIMAP1-GIMAP5: (group enriched, 101.5 nTPM)
- GIMAP6 (GTPase, IMAP family member 6): (group enriched, 127.4 nTPM)
- GIMAP7: (group enriched, 2276.2 nTPM)
- GJB6: (lineage enriched, 2.6 nTPM)
- GLB1L2 (galactosidase beta 1 like 2): (group enriched, 3.2 nTPM)
- GLB1L3 (galactosidase beta 1 like 3): (lineage enriched, 3.1 nTPM)
- GLCE: (group enriched, 2.0 nTPM)
- GLS2: (lineage enhanced, 2.2 nTPM)
- GNG8: (group enriched, 3.2 nTPM)
- GNLY: (group enriched, 7897.0 nTPM)
- GOLGA8O: (group enriched, 1.0 nTPM)
- GPA33: (lineage enriched, 24.3 nTPM)
- GPR137C: (group enriched, 1.4 nTPM)
- GPR146: (group enriched, 25.6 nTPM)
- GPR15: (group enriched, 12.2 nTPM)
- GPR171: (lineage enriched, 110.6 nTPM)
- GPR18: (group enriched, 42.0 nTPM)
- GPR19: (group enriched, 6.4 nTPM)
- GPR25: (group enriched, 44.3 nTPM)
- GPR68: (group enriched, 22.9 nTPM)
- GPRC5B: (lineage enhanced, 2.8 nTPM)
- GPSM2: (group enriched, 1.6 nTPM)
- GRAMD2B: (group enriched, 3.0 nTPM)
- GRAP: (group enriched, 134.0 nTPM)
- GRAP2 (GRB2 related adaptor protein 2): (lineage enriched, 58.4 nTPM)
- GSC: (lineage enriched, 3.7 nTPM)
- GSDMA: (group enriched, 2.6 nTPM)
- GTSF1L: (lineage enriched, 4.0 nTPM)
- GZMA: (group enriched, 943.6 nTPM)
- GZMH: (lineage enriched, 1682.7 nTPM)
- GZMK: (group enriched, 742.7 nTPM)
- GZMM: (group enriched, 585.3 nTPM)
- H1-5: (group enriched, 3.3 nTPM)
- HABP4: (group enriched, 1.6 nTPM)
- HACD1: (lineage enriched, 55.9 nTPM)
- HAPLN3: (lineage enriched, 51.0 nTPM)
- HBQ1: (group enriched, 1.3 nTPM)
- HEG1: (group enriched, 1.1 nTPM)
- HEMGN: (group enriched, 5.1 nTPM)
- HHAT: (group enriched, 1.3 nTPM)
- HIP1R: (group enriched, 3.0 nTPM)
- HKDC1: (lineage enriched, 5.8 nTPM)
- HOPX: (group enriched, 519.4 nTPM)
- HOXC5: (lineage enriched, 3.0 nTPM)
- HPCAL4: (lineage enriched, 3.0 nTPM)
- HPGD: (group enriched, 45.1 nTPM)
- HS3ST3A1: (group enriched, 2.2 nTPM)
- HS3ST3B1: (group enriched, 26.2 nTPM)
- HSBP1L1: (group enriched, 26.1 nTPM)
- HSD11B1: (lineage enriched, 5.7 nTPM)
- HSD17B14: (group enriched, 3.1 nTPM)
- HSF5: (group enriched, 1.1 nTPM)
- HSPA12A: (group enriched, 1.0 nTPM)
- HSPA1A: (group enriched, 3.1 nTPM)
- HTR2B: (group enriched, 1.0 nTPM)
- HYKK: (lineage enriched, 3.0 nTPM)
- ICA1: (lineage enriched, 30.0 nTPM)
- ICOS: (lineage enriched, 29.2 nTPM)
- ID3: (group enriched, 177.5 nTPM)
- IFI27: (group enriched, 3.1 nTPM)
- IFITM1: (group enriched, 3131.5 nTPM)
- IFNG (interferon gamma): (lineage enriched, 6.6 nTPM)
- IFNL1: (group enriched, 2.8 nTPM)
- IGF1R: (group enriched, 1.4 nTPM)
- IGFBP4: (group enriched, 19.6 nTPM)
- IGHJ2: (group enriched, 49.4 nTPM)
- IGHV1OR15-1: (group enriched, 61.1 nTPM)
- IGHV3-15: (group enriched, 21.7 nTPM)
- IGLV3-12 (immunoglobulin lambda variable 3-12): (group enriched, 4.3 nTPM)
- IKZF2: (group enriched, 5.9 nTPM)
- IKZF3: (group enriched, 28.8 nTPM)
- IKZF4: (lineage enriched, 1.9 nTPM)
- IL12RB2 (interleukin 12 receptor subunit beta 2): (group enriched, 4.8 nTPM)
- IL18RAP: (group enriched, 67.5 nTPM)
- IL23A: (group enriched, 28.2 nTPM)
- IL23R (interleukin 23 receptor): (lineage enriched, 24.1 nTPM)
- IL24: (group enriched, 3.7 nTPM)
- IL2RA: (group enriched, 271.0 nTPM)
- IL2RB: (group enriched, 49.8 nTPM)
- IL32: (lineage enriched, 4640.3 nTPM)
- IL4I1: (group enriched, 103.5 nTPM)
- IL6ST: (lineage enriched, 22.8 nTPM)
- IL7R: (group enriched, 370.2 nTPM)
- IL9R: (group enriched, 1.4 nTPM)
- IRF4: (group enriched, 5.9 nTPM)
- ISM1: (lineage enriched, 1.1 nTPM)
- ISYNA1: (group enriched, 9.0 nTPM)
- ITGA6: (group enriched, 12.5 nTPM)
- ITGAE: (lineage enriched, 3.7 nTPM)
- ITK: (group enriched, 77.6 nTPM)
- ITM2A: (group enriched, 217.2 nTPM)
- ITPKA: (lineage enriched, 1.4 nTPM)
- ITPRIPL1: (lineage enriched, 12.9 nTPM)
- JAKMIP1: (lineage enriched, 36.5 nTPM)
- JAKMIP2: (group enriched, 7.3 nTPM)
- JAM3 (junctional adhesion molecule 3): (group enriched, 2.4 nTPM)
- KALRN (kalirin RhoGEF kinase): (lineage enriched, 1.7 nTPM)
- KANK3: (group enriched, 1.0 nTPM)
- KCNA2: (lineage enriched, 1.3 nTPM)
- KCNA3: (group enriched, 9.6 nTPM)
- KDF1: (group enriched, 6.2 nTPM)
- KIAA1671: (lineage enriched, 1.8 nTPM)
- KIF19: (lineage enriched, 2.1 nTPM)
- KIF20A: (group enriched, 2.5 nTPM)
- KIF21A: (group enriched, 7.3 nTPM)
- KIF23: (group enriched, 1.2 nTPM)
- KIR3DL1: (lineage enriched, 1.8 nTPM)
- KLHL25: (group enriched, 1.7 nTPM)
- KLHL32: (group enriched, 2.6 nTPM)
- KLRB1 (killer cell lectin like receptor B1): (group enriched, 2180.9 nTPM)
- KLRC1: (group enriched, 229.7 nTPM)
- KLRC2: (group enriched, 24.7 nTPM)
- KLRC4: (group enriched, 8.2 nTPM)
- KLRD1: (group enriched, 513.3 nTPM)
- KLRG1: (lineage enriched, 462.2 nTPM)
- KLRK1: (group enriched, 287.0 nTPM)
- KRT1: (lineage enriched, 2.3 nTPM)
- KRT2 (keratin 2): (lineage enriched, 1.4 nTPM)
- KRT73: (lineage enriched, 8.9 nTPM)
- KRTCAP3: (group enriched, 6.8 nTPM)
- LAG3: (lineage enriched, 12.6 nTPM)
- LAIR2: (lineage enriched, 49.6 nTPM)
- LAMA2: (lineage enriched, 1.1 nTPM)
- LAMP3 (lysosome associated membrane protein 3): (group enriched, 4.8 nTPM)
- LAPTM4B: (group enriched, 1.4 nTPM)
- LAT: (group enriched, 411.7 nTPM)
- LAX1: (group enriched, 12.0 nTPM)
- LAYN: (group enriched, 13.4 nTPM)
- LBH: (group enriched, 140.7 nTPM)
- LCK: (group enriched, 1617.2 nTPM)
- LDLRAP1: (group enriched, 107.5 nTPM)
- LEF1: (lineage enriched, 143.0 nTPM)
- LGALS3: (group enriched, 252.7 nTPM)
- LGALS3BP: (group enriched, 68.6 nTPM)
- LGR6: (lineage enriched, 15.5 nTPM)
- LIM2: (lineage enriched, 11.3 nTPM)
- LIME1: (group enriched, 691.2 nTPM)
- LIMS2: (group enriched, 10.7 nTPM)
- LIPC: (group enriched, 1.8 nTPM)
- LLGL2: (group enriched, 3.1 nTPM)
- LMCD1: (lineage enriched, 20.6 nTPM)
- LMNA: (group enriched, 98.9 nTPM)
- LNP1: (lineage enriched, 1.4 nTPM)
- LOC728743 (zinc finger domain-containing protein LOC728743): (group enriched, 6.0 nTPM)
- LONRF3: (lineage enriched, 3.8 nTPM)
- LOXL1: (lineage enriched, 3.4 nTPM)
- LPAR5: (group enriched, 66.9 nTPM)
- LPIN2: (group enriched, 12.0 nTPM)
- LRIG1: (lineage enhanced, 1.1 nTPM)
- LRRC32: (lineage enhanced, 2.2 nTPM)
- LRRC37B: (group enriched, 3.0 nTPM)
- LRRC8C: (group enriched, 11.3 nTPM)
- LRRN3: (lineage enriched, 32.6 nTPM)
- LTK: (group enriched, 5.7 nTPM)
- LYPD3: (group enriched, 5.5 nTPM)
- MAGED4: (group enriched, 5.3 nTPM)
- MAGED4B: (group enriched, 2.2 nTPM)
- MAL (mal, T cell differentiation protein (MAL blood group)): (lineage enriched, 294.2 nTPM)
- MAN1C1: (lineage enriched, 4.8 nTPM)
- MATK: (group enriched, 46.3 nTPM)
- MATN2: (lineage enriched, 5.2 nTPM)
- MB21D2: (lineage enriched, 4.2 nTPM)
- MCF2L2: (lineage enriched, 1.4 nTPM)
- MCOLN2: (group enriched, 8.8 nTPM)
- ME1: (lineage enriched, 16.0 nTPM)
- MELK: (lineage enriched, 1.7 nTPM)
- MEOX1: (lineage enriched, 17.5 nTPM)
- MEST: (group enriched, 24.2 nTPM)
- METTL24: (lineage enriched, 2.4 nTPM)
- MFGE8: (group enriched, 15.9 nTPM)
- MID2: (lineage enriched, 1.6 nTPM)
- MLF1 (myeloid leukemia factor 1): (lineage enriched, 8.8 nTPM)
- MLLT3: (group enriched, 16.4 nTPM)
- MMP28: (lineage enriched, 6.3 nTPM)
- MORC2: (lineage enriched, 16.5 nTPM)
- MPRIP: (lineage enriched, 61.0 nTPM)
- MPZL3: (group enriched, 28.9 nTPM)
- MS4A15: (lineage enriched, 3.2 nTPM)
- MSC: (group enriched, 25.8 nTPM)
- MT1E: (group enriched, 21.1 nTPM)
- MT3: (lineage enriched, 5.0 nTPM)
- MTUS1 (microtubule associated scaffold protein 1): (lineage enriched, 1.8 nTPM)
- MUC1: (lineage enhanced, 1.2 nTPM)
- MXRA8: (lineage enriched, 6.4 nTPM)
- MYBL1: (lineage enhanced, 1.9 nTPM)
- MYL6B (myosin light chain 6B): (group enriched, 19.5 nTPM)
- MYO6: (group enriched, 5.4 nTPM)
- N4BP3: (group enriched, 1.2 nTPM)
- NAP1L3 (nucleosome assembly protein 1 like 3): (group enriched, 4.1 nTPM)
- NBPF15: (group enriched, 3.9 nTPM)
- NCALD: (group enriched, 42.0 nTPM)
- NCAPH: (group enriched, 6.2 nTPM)
- NDC80: (group enriched, 11.3 nTPM)
- NEDD4L: (lineage enriched, 5.1 nTPM)
- NEFL: (lineage enriched, 11.2 nTPM)
- NEIL1: (group enriched, 5.3 nTPM)
- NELL2: (lineage enriched, 111.4 nTPM)
- NKG7: (group enriched, 6845.3 nTPM)
- NMT2: (group enriched, 29.5 nTPM)
- NMU (neuromedin U): (lineage enriched, 3.6 nTPM)
- NMUR1: (group enriched, 18.0 nTPM)
- NOG: (lineage enriched, 73.0 nTPM)
- NOP53: (group enriched, 245.6 nTPM)
- NOS3: (lineage enriched, 2.3 nTPM)
- NPDC1: (lineage enriched, 19.1 nTPM)
- NR1D1: (group enriched, 18.5 nTPM)
- NR3C2: (lineage enriched, 1.8 nTPM)
- NRCAM: (lineage enriched, 2.1 nTPM)
- NRN1: (group enriched, 2.6 nTPM)
- NSG1: (lineage enriched, 59.4 nTPM)
- NT5E: (group enriched, 30.8 nTPM)
- NTN4: (lineage enriched, 1.6 nTPM)
- NUPR2: (group enriched, 5.2 nTPM)
- NUSAP1: (group enriched, 7.7 nTPM)
- OGN: (lineage enriched, 1.7 nTPM)
- OLFM2: (group enriched, 17.0 nTPM)

Gene class: Elevated expression in T-cells (blood lineage)
